# paroxysmal nonkinesigenic dyskinesia 1

Organism: Rattus norvegicus
Source: Alliance of Genome Resources disease annotations
Evidence codes: IEA electronic annotation

A dystonia that is characterized by attacks of dystonic or choreathetotic movements precipitated by stress, fatigue, coffee or alcohol intake or menstruation, and has material basis in autosomal dominant inheritance of heterozygous mutation in the PNKD metallo-beta-lactamase domain containing gene on chromosome 2q35.

Associated genes (1):
- Pnkd (PNKD metallo-beta-lactamase domain containing): implicated via orthology, IEA based on PNKD (Hsa), Pnkd (Mmu)

Identifier: DOID:0090049
Synonyms: Dystonia 8; DYT8; familial paroxysmal choreoathetosis; Familial Paroxysmal Nonkinesigenic Dyskinesia; FPD1; Mount-Reback syndrome
Parent terms: is a autosomal dominant disease; is a choreatic disease; is a dystonia
